microRNA set: ankyrin repeat binding (GO:0071532)
Species: Mus musculus
Database: miEAA, GO Annotations indirect mature

microRNAs (29):
- mmu-miR-466i-3p
- mmu-miR-324-3p
- mmu-miR-466i-5p
- mmu-miR-291b-3p
- mmu-miR-466f-3p
- mmu-miR-301b-3p
- mmu-miR-125a-5p
- mmu-miR-129-5p
- mmu-miR-19b-3p
- mmu-miR-362-5p
- mmu-miR-17-5p
- mmu-miR-692
- mmu-miR-1187
- mmu-miR-329-3p
- mmu-miR-466l-5p
- mmu-miR-672-5p
- mmu-miR-466a-5p
- mmu-miR-124-3p
- mmu-miR-9-5p
- mmu-miR-466d-5p
- mmu-miR-30e-5p
- mmu-miR-466e-5p
- mmu-miR-125b-5p
- mmu-miR-362-3p
- mmu-miR-466k
- mmu-miR-351-5p
- mmu-miR-467f
- mmu-miR-136-5p
- mmu-miR-466p-5p
